Life stage: 543 min post first-cleavage Ce
Species: Caenorhabditis elegans
Database: WormBase development annotations
Description: The time period encompassing the 543rd minute post first cleavage at 20 Centigrade with respect to Sulston's lineage tree.
Identifier: WBls:0000654
Parent terms: is a occurrent; is a C. elegans life stage occurring during 3-fold embryo; part of 3-fold embryo Ce

Genes expressed at this stage: WBPaper00040986 (56):
alr-1, ama-1, attf-4, C25D7.10, C50F7.5, cdc-5L, ceh-16, ceh-21, ceh-41, ceh-43, ceh-6, cep-1, cnd-1, dhhc-10, die-1, dsl-1, egl-27, egl-5, elt-1, elt-6, eor-1, F21D5.9, fkh-4, gadr-1, ges-1,
glp-1, lin-26, lin-39, lsy-27, mab-5, madf-10, mnm-2, moe-3, myrf-2, nfyb-1, nhr-171, nhr-23, nhr-25, nhr-49, nhr-68, nhr-69, pal-1, pgp-3, pha-4, R144.3, rad-54.L2, rbm-26, saeg-2, sdz-28, sup-37,
swsn-7, tbx-8, tps-2, ttx-3, unc-130, zip-8
